Organism: Homo sapiens
Source: miEAA, NPInter mature

microRNAs (81):
hsa-miR-1200, hsa-miR-4295, hsa-miR-519b-3p, hsa-miR-10b-3p, hsa-miR-107, hsa-miR-301a-3p, hsa-miR-20b-3p, hsa-miR-4291, hsa-miR-3190-5p, hsa-miR-146a-3p, hsa-miR-517-5p, hsa-miR-181b-5p, hsa-miR-106b-3p, hsa-miR-570-3p, hsa-miR-130a-3p, hsa-miR-520h, hsa-miR-17-3p, hsa-miR-1267, hsa-miR-431-3p, hsa-miR-16-1-3p, hsa-miR-1236-3p, hsa-miR-4277, hsa-miR-573, hsa-miR-519a-3p, hsa-miR-301b-3p,
hsa-miR-4262, hsa-miR-454-3p, hsa-miR-130b-3p, hsa-miR-623, hsa-miR-10a-3p, hsa-miR-940, hsa-miR-924, hsa-miR-4288, hsa-miR-187-3p, hsa-miR-642a-5p, hsa-miR-639, hsa-miR-548l, hsa-miR-662, hsa-miR-33a-3p, hsa-miR-298, hsa-miR-519d-3p, hsa-miR-185-3p, hsa-miR-548d-3p, hsa-miR-15b-5p, hsa-miR-93-3p, hsa-miR-3198, hsa-miR-4309, hsa-miR-154-3p, hsa-miR-103a-2-5p, hsa-miR-19a-3p,
hsa-miR-20a-3p, hsa-miR-2117, hsa-miR-888-3p, hsa-miR-506-3p, hsa-miR-378a-3p, hsa-miR-33b-3p, hsa-miR-449c-3p, hsa-miR-4306, hsa-miR-650, hsa-miR-675-3p, hsa-miR-541-3p, hsa-miR-181d-5p, hsa-miR-183-3p, hsa-miR-106a-3p, hsa-miR-1827, hsa-miR-4286, hsa-miR-19b-1-5p, hsa-miR-505-3p, hsa-miR-519c-3p, hsa-miR-548q, hsa-miR-337-3p, hsa-miR-520g-3p, hsa-miR-607, hsa-miR-4294, hsa-miR-124-3p,
hsa-miR-580-3p, hsa-miR-181c-3p, hsa-miR-526b-3p, hsa-miR-548b-3p, hsa-miR-181a-3p, hsa-miR-302d-3p

microRNA set: ATP6V0E1
